Organism: Xenopus tropicalis
Source: Gene Ontology annotations
Aspect: molecular function
Evidence codes: IEA electronic annotation; ISS sequence or structural similarity

Genes annotated directly (1):
- dus3l: enables, IEA; ISS

GO term: tRNA-dihydrouridine47 synthase activity
Catalysis of the reaction: a 5,6-dihydrouracil47 in tRNA + NAD(P) = H+ + a uracil47 in tRNA + NAD(P)H.
Identifier: GO:0102265
Parent terms: is a tRNA dihydrouridine synthase activity
